# generalized dystonia

Organism: Drosophila melanogaster
Source: Alliance of Genome Resources disease annotations
Evidence codes: IEA electronic annotation

A dystonia that affects most or all of the body.

Associated genes (2):
- cac (cacophony): implicated via orthology, IEA based on Cacna1a (Mmu)
- Torsin (torsin): implicated via orthology, IEA based on TOR1A (Hsa)

Further genes annotated to more specific terms (3):
betaTub56D, CG14135, Nca

Identifier: DOID:0050835
Synonyms: fragments of torsion dystonia; idiopathic familial dystonia; idiopathic non-familial dystonia; symptomatic torsion dystonia
Parent terms: is a dystonia
Child terms with annotated genes: Dystonia Musculorum Deformans (4)
